# PMC12824674-BLOOD_BLD-2025-030775-mmc1.pdf-9-E2F6_E2F6

Organism: Homo sapiens
Source: Harmonizome dataset Rummagene Transcription Factor Associations 2026
Set type: transcription factor
Association: gene-transcription factor associations from automated text-mining of biomedical literature
Measurement: association by text-mining

Genes (44):
- ECT2L (epithelial cell transforming 2 like)
- EED (embryonic ectoderm development)
- EGFR (epidermal growth factor receptor)
- ELANE (elastase, neutrophil expressed)
- ELF1 (E74 like ETS transcription factor 1)
- ELL (elongation factor for RNA polymerase II)
- EP300 (EP300 lysine acetyltransferase)
- EPO (erythropoietin)
- EPOR (erythropoietin receptor)
- ERBB2 (erb-b2 receptor tyrosine kinase 2)
- ERBB3 (erb-b2 receptor tyrosine kinase 3)
- ERBB4 (erb-b2 receptor tyrosine kinase 4)
- ERCC4 (ERCC excision repair 4, endonuclease catalytic subunit)
- ERF (ETS2 repressor factor)
- ERG (ETS transcription factor ERG)
- ESCO2 (establishment of sister chromatid cohesion N-acetyltransferase 2)
- ETNK1 (ethanolamine kinase 1)
- ETS1 (ETS proto-oncogene 1, transcription factor)
- ETS2 (ETS proto-oncogene 2, transcription factor)
- ETV6 (ETS variant transcription factor 6)
- EWSR1 (EWS RNA binding protein 1)
- EZH2 (enhancer of zeste 2 polycomb repressive complex 2 subunit)
- FANCA (FA complementation group A)
- FANCB (FA complementation group B)
- FANCC (FA complementation group C)
- FANCD2 (FA complementation group D2)
- FANCE (FA complementation group E)
- FANCF (FA complementation group F)
- FANCG (FA complementation group G)
- FANCI (FA complementation group I)
- FANCL (FA complementation group L)
- FANCM (FA complementation group M)
- FEV (FEV transcription factor, ETS family member)
- FGFR1 (fibroblast growth factor receptor 1)
- FGFR2 (fibroblast growth factor receptor 2)
- FGFR3 (fibroblast growth factor receptor 3)
- FLI1 (Fli-1 proto-oncogene, ETS transcription factor)
- FLT3 (fms related receptor tyrosine kinase 3)
- FUS (FUS DNA/RNA binding protein)
- GATA1 (GATA binding protein 1)
- GATA2 (GATA binding protein 2)
- GFI1 (growth factor independent 1 transcriptional repressor)
- GFI1B (growth factor independent 1B transcriptional repressor)
- GIGYF1 (GRB10 interacting GYF protein 1)

Study: PMC12824674
